primary biliary cholangitis
Rattus norvegicus, Alliance of Genome Resources disease annotations

A liver cirrhosis characterized by chronic and slow progressive destruction of intrahepatic bile ducts.

Identifier: DOID:12236
Synonyms: biliary cirrhosis; biliary liver cirrhosis; cholestatic cirrhosis; chronic nonsuppurative destructive cholangitis; obstructive liver cirrhosis; PBC
Parent terms: is a autoimmune disease of gastrointestinal tract; is a intrahepatic cholestasis; is a liver cirrhosis; is a primary immunodeficiency disease
Evidence codes: IDA direct assay; IEA electronic annotation; IEP expression pattern; IMP mutant phenotype

Associated genes (80):
- Abcb4 (ATP binding cassette subfamily B member 4): implicated via orthology, IEA based on ABCB4 (Hsa)
- Zc3h12a (zinc finger CCCH type containing 12A): implicated via orthology, IEA based on Zc3h12a (Mmu)
- Akp3 (alkaline phosphatase 3, intestine, not Mn requiring): implicated via orthology, IEA based on PHO8 (Sce)
- Krt18 (keratin 18): marker via orthology, IEA based on KRT18 (Hsa)
- Dag1 (dystroglycan 1): marker, IEP PMID:12177244
- Col1a1 (collagen type I alpha 1 chain): marker, IEP PMID:20056896
- Cd68 (Cd68 molecule): marker via orthology, IEA based on CD68 (Hsa)
- Cenpb (centromere protein B): implicated via orthology, IEA based on CENPB (Hsa)
- Vegfa (vascular endothelial growth factor A): marker, IEP PMID:26627607 | marker via orthology, IEA based on VEGFA (Hsa)
- RT1-Ba (RT1 class II, locus Ba): implicated via orthology, IEA based on HLA-DQA1 (Hsa)
- Ace2 (angiotensin converting enzyme 2): marker, IEP PMID:17532087
- Sod2 (superoxide dismutase 2): marker via orthology, IEA based on SOD2 (Hsa)
- Agt (angiotensinogen): marker, IEP PMID:17532087
- Icam1 (intercellular adhesion molecule 1): marker via orthology, IEA based on ICAM1 (Hsa)
- Vdr (vitamin D receptor): implicated via orthology, IEA based on VDR (Hsa)
- Hmox1 (heme oxygenase 1): marker, IEP PMID:12114196
- Alpp (alkaline phosphatase, placental): implicated via orthology, IEA based on PHO8 (Sce)
- Mmp2 (matrix metallopeptidase 2): marker, IEP PMID:20056896
- Mas1 (MAS1 proto-oncogene, G protein-coupled receptor): marker, IEP PMID:17532087
- Il4 (interleukin 4): marker, IEP PMID:20442198
- Mmp3 (matrix metallopeptidase 3): marker, IEP PMID:20056896
- Aqp4 (aquaporin 4): marker, IEP PMID:20451280
- Tnf (tumor necrosis factor): marker via orthology, IEA based on TNF (Hsa)
- Cdkn1a (cyclin-dependent kinase inhibitor 1A): marker via orthology, IEA based on CDKN1A (Hsa)
- Alpi (alkaline phosphatase, intestinal): implicated via orthology, IEA based on PHO8 (Sce)
- Lep (leptin): marker via orthology, IEA based on LEP (Hsa)
- Hhip (Hedgehog-interacting protein): marker, IEP PMID:18375471
- Cd14 (CD14 molecule): marker via orthology, IEA based on CD14 (Hsa)
- Ccn2 (cellular communication network factor 2): marker, IEP PMID:19371232
- Foxp3 (forkhead box P3): marker via orthology, IEA based on FOXP3 (Hsa)
- Utp4 (UTP4 small subunit processome component): implicated via orthology, IEA based on UTP4 (Hsa)
- Ca2 (carbonic anhydrase 2): implicated via orthology, IEA based on CA2 (Hsa)
- Lbr (lamin B receptor): implicated via orthology, IEA based on LBR (Hsa)
- Abcc2 (ATP binding cassette subfamily C member 2): marker, IEP PMID:15770136
- Ca1 (carbonic anhydrase 1): implicated via orthology, IEA based on CA1 (Hsa)
- Mir21 (microRNA 21): marker via orthology, IEA based on MIR21 (Hsa)
- Mmp13 (matrix metallopeptidase 13): marker, IEP PMID:20056896
- Cpeb4 (cytoplasmic polyadenylation element binding protein 4): marker via orthology, IEA based on CPEB4 (Hsa)
- Ctla4 (cytotoxic T-lymphocyte-associated protein 4): implicated via orthology, IEA based on CTLA4 (Hsa)
- Alpl (alkaline phosphatase, biomineralization associated): implicated via orthology, IEA based on PHO8 (Sce)
- Jak2 (Janus kinase 2): implicated, IMP PMID:24619965
- Lepr (leptin receptor): marker via orthology, IEA based on LEPR (Hsa)
- Tlr9 (toll-like receptor 9): marker via orthology, IEA based on TLR9 (Hsa)
- Map3k14 (mitogen-activated protein kinase kinase kinase 14): implicated via orthology, IEA based on Map3k14 (Mmu)
- Msn (moesin): implicated, IDA PMID:16492715
- Slco1c1 (solute carrier organic anion transporter family, member 1c1): marker, IEP PMID:15770136
- Ace (angiotensin I converting enzyme): marker, IEP PMID:19389807
- Ifng (interferon gamma): marker via orthology, IEA based on IFNG (Hsa)
- Il10ra (interleukin 10 receptor subunit alpha): marker, IEP PMID:12016123
- Cpeb1 (cytoplasmic polyadenylation element binding protein 1): marker, IEP PMID:26627607
- Il6 (interleukin 6): marker via orthology, IEA based on IL6 (Hsa)
- Slco1a1 (solute carrier organic anion transporter family, member 1a1): marker, IEP PMID:15770136
- Il12rb1 (interleukin 12 receptor subunit beta 1): marker, IEP PMID:23910013 | marker via orthology, IEA based on IL12RB1 (Hsa)
- Hamp (hepcidin antimicrobial peptide): marker via orthology, IEA based on HAMP (Hsa) | marker, IEP PMID:23704825
- Nup62 (nucleoporin 62): implicated via orthology, IEA based on NUP62 (Hsa)
- Il1b (interleukin 1 beta): marker via orthology, IEA based on IL1B (Hsa)
- Mir223 (microRNA 223): marker via orthology, IEA based on MIR223 (Hsa)
- Dnase1 (deoxyribonuclease 1): marker via orthology, IEA based on DNASE1 (Hsa)
- Ppargc1a (PPARG coactivator 1 alpha): marker, IEP
- Il10 (interleukin 10): marker via orthology, IEA based on IL10 (Hsa)
- Rela (RELA proto-oncogene, NF-kB subunit): marker via orthology, IEA based on RELA (Hsa)
- Entpd2 (ectonucleoside triphosphate diphosphohydrolase 2): marker via orthology, IEA based on ENTPD2 (Hsa)
- Fas (Fas cell surface death receptor): marker via orthology, IEA based on FAS (Hsa)
- Muc2 (mucin 2, oligomeric mucus/gel-forming): marker via orthology, IEA based on MUC2 (Hsa)
- Ren (renin): marker, IEP PMID:22266601
- Abca1 (ATP binding cassette subfamily A member 1): marker via orthology, IEA based on ABCA1 (Hsa)
- Nos2 (nitric oxide synthase 2): marker, IEP PMID:21903766
- Pde5a (phosphodiesterase 5A): implicated, IMP PMID:17610866
- Rock2 (Rho-associated coiled-coil containing protein kinase 2): marker, IEP PMID:16492715
- Sell (selectin L): marker via orthology, IEA based on SELL (Hsa)
- Rhoa (ras homolog family member A): marker, IEP PMID:16492715
- Mmp9 (matrix metallopeptidase 9): marker, IEP PMID:20056896
- Rps6kb1 (ribosomal protein S6 kinase B1): marker, IEP PMID:15769867
- Ccl5 (C-C motif chemokine ligand 5): marker via orthology, IEA based on CCL5 (Hsa)
- Nr1h4 (nuclear receptor subfamily 1, group H, member 4): marker via orthology, IEA based on NR1H4 (Hsa)
- Il12a (interleukin 12A): implicated via orthology, IEA based on IL12A (Hsa)
- Gch1 (GTP cyclohydrolase 1): marker, IEP PMID:20132096
- Stat4 (signal transducer and activator of transcription 4): implicated via orthology, IEA based on STAT4 (Hsa)
- Nos3 (nitric oxide synthase 3): marker, IEP PMID:20132096
- Nr3c1 (nuclear receptor subfamily 3, group C, member 1): marker via orthology, IEA based on NR3C1 (Hsa)
